cyclic-di-GMP transmembrane transporter activity
Drosophila melanogaster, Gene Ontology annotations

Enables the transfer of cyclic-di-GMP from one side of a membrane to the other.

Identifier: GO:0140927
Parent terms: is a guanine nucleotide transmembrane transporter activity; is a purine ribonucleotide transmembrane transporter activity
Aspect: molecular function
Evidence codes: IMP mutant phenotype

Genes annotated directly (1):
- CNT2 (Concentrative nucleoside transporter 2): enables, IMP PMID:34965418
